Signature: Viral_Tsunedomi06_12genes
Species: Homo sapiens
Database: GeneSigDB
Description: Table 2a. Top-35 discriminatory genes in HCC with and without PVI; 12 genes up-regulated in HCCs with PVI in comparison with HCCs without PVI
Tissue: Viral
Study organism: Human
Platform: affy_HG-U95A
Source paper: PMID 17088983, Table2a1

Genes (12):
- NUDC (nuclear distribution C, dynein complex regulator)
- API5 (apoptosis inhibitor 5)
- ZC3H15 (zinc finger CCCH-type containing 15)
- ATXN1 (ataxin 1)
- NHP2 (NHP2 ribonucleoprotein)
- IMMT (inner membrane mitochondrial protein)
- PDHB (pyruvate dehydrogenase E1 subunit beta)
- CTAG1B (cancer/testis antigen 1B)
- ANAPC13 (anaphase promoting complex subunit 13)
- RAN (RAN, member RAS oncogene family)
- PTENP1 (phosphatase and tensin homolog pseudogene 1)
- DDX1 (DEAD-box helicase 1)
